Disease: Oligoasthenozoospermia
Species: Homo sapiens
Database: DisGeNET, all sources
UMLS: C3164407
Class: Disease or Syndrome

Score below 0.1, mostly text-mined (25):
- GPX4 (glutathione peroxidase 4)
- NFE2L2 (NFE2 like bZIP transcription factor 2)
- SRY (sex determining region Y)
- ACHE (acetylcholinesterase (Yt blood group))
- CDK1 (cyclin dependent kinase 1)
- DAZ1 (deleted in azoospermia 1)
- GABPA (GA binding protein transcription factor subunit alpha)
- GHRHR (growth hormone releasing hormone receptor)
- GSTM1 (glutathione S-transferase mu 1)
- GSTT1 (glutathione S-transferase theta 1)
- HOXC4 (homeobox C4)
- HSP90AA1 (heat shock protein 90 alpha family class A member 1)
- MTRR (5-methyltetrahydrofolate-homocysteine methyltransferase reductase)
- NOS3 (nitric oxide synthase 3)
- PEX10 (peroxisomal biogenesis factor 10)
- PRM1 (protamine 1)
- SNRPN (small nuclear ribonucleoprotein polypeptide N)
- SOD1 (superoxide dismutase 1)
- TGFB1 (transforming growth factor beta 1)
- CIB1 (calcium and integrin binding 1)
- LSM5 (LSM5 homolog, U6 small nuclear RNA and mRNA degradation associated)
- TPPP2 (tubulin polymerization promoting protein family member 2)
- SEPTIN12 (septin 12)
- MIR23A (microRNA 23a)
- HOTAIR (HOX transcript antisense RNA)
